Organism: Caenorhabditis elegans
Source: WormBase phenotype annotations

Genes whose perturbation gives this phenotype (2):
- kqt-1 (Potassium voltage-gated channel subfamily KQT member 5): (allele) WBPaper00050613
- kqt-3 (Potassium voltage-gated channel subfamily KQT member 1): (allele) WBPaper00050613; (allele) WBPaper00057077

Phenotype: pharyngeal pump duration increased
The duration of the contraction of the pharyngeal muscle during pumping is increased compared to controls.
Identifier: WBPhenotype:0002442
Parent terms: is a pharyngeal pumping variant
